Organism: Homo sapiens
Source: ChEA3 tissue library, liver
Content: genes co-expressed with the factor in samples of this tissue

Co-expressed genes (300):
GJA3, EYA4, GLI2, TWIST2, FZD2, INA, IGFBP6, FOXD1, ABCC1, TPM2, PIANP, CALU, PXDN, LPAR1, CHN1, SYNC, GLT8D2, ANO4, SYDE1, PALLD, FOXL1, CHRM2, NUDT11, FOXF1, TMTC1,
KIRREL1, NCS1, MAP4, ALDH1L2, MAP1A, GPX8, NALF1, RP11-989E6.13, HTR7, CLIP3, TMEM237, CD44, AHRR, SCARA3, GREM1, CNTNAP1, C11orf87, TRHDE, FMN2, PARVA, TWSG1, TIMP2, LINC02693, TBX2, PPM1AP1,
HOXB5, EFEMP2, ARMC9, SNCB, EHD2, RGS20, PCDH18, ADGRB2, ANXA5, RP11-73M18.2, UCHL1, CAMK1G, GNA12, SMIM43, DKK3, MTCL3, SMAD3, PKM, HRH1, LOXL1, FZD6, SYT11, CORO2B, MARCHF4, WLS,
PYGO1, CSPG4, SLC6A15, MFAP4, C14orf132, SCG2, LGALS1, EDIL3, TMEM35A, AK5, IKBIP, GPR176, FRMD6, FGF2, ITGB1, BDNF, RP11-834C11.12, FAP, MDGA1, RGMB, CEND1, TBX5, PEA15, COL1A1, CSDC2,
SIX1, CTHRC1, DIRAS1, TRIM62, ARHGAP23, RTN4, LTBP2, GPR20, APCDD1L, WNT5B, LTBP1, COL6A1, RP11-404P21.8, NUMBL, TRPA1, FBN2, RNF182, DEGS1, ACTG2, TIMP4, CAVIN3, ZNF804A, MRC2, CDH13, PAPPA,
LAYN, GALNT5, TRAM2, GPSM1, ABL1, KCNK2, PDE5A, RTL6, BDKRB1, PAMR1, HOXB6, PCDHGA11, PIP5K1C, ITGA2, CACNG7, AC004754.3, NRIP3, P2RX6, HOXC8, NTM, SV2A, ATP1B3, NIBAN2, EPHB2, PLAGL1,
COL4A2, SGCB, FKBP14, DDR2, PRAF2, PCDHGA12, GSDME, PLPPR4, PRSS12, ZNF469, FKBP7, DZIP1, CPT1C, SOAT1, RP11-598D12.4, AC006987.4, E2F7, F2RL2, SCARF2, SOCS5, COL12A1, VASN, TPBG, TSHZ3, GPC1,
MEX3B, PRR16, MEIS3, TRERF1, DIRC1, DGKI, GAL, DNAI3, TRAM1L1, FAM171A2, TCEAL7, TUSC3, LRRC17, SEPTIN11, SCRN1, IQSEC2, UBE2Z, RP11-178C3.8, RP1-290F12.3, OLFML2A, LUZP1, WDR47, SFRP1, FKBP10, LIMA1,
P4HA2, TRPC3, SIX4, CHRM4, GAS6, PFN2, BDKRB2, FMN1, ACTN1, CKAP4, NID2, YWHAQ, YKT6, EMILIN1, CTC-281F24.5, F2R, PRDM8, CDKN1A, SHC3, TPM4, AXL, AL022397.1, TNFRSF11B, DBIL5P, CILP2,
MMP17, TAGLN, FOXF2, ULBP1, RAB23, CHPF2, P3H3, RRAD, TMEM158, DNAJC18, SLC39A13, FLNA, PDLIM4, RP11-1166P10.1, AC008522.1, AC090094.1, LRP11, AP2M1, NIPAL3, LOXL2, CBARP, SHANK1, MYO10, GJC1, PCDHGB5,
ANKRD52, CLIC4, SPDL1, ADAMTSL1, KIAA0408, LMNA, MYL9, RP11-622C24.1, DPF1, NLGN2, PCDHGC3, FJX1, DCTN1, PMP22, FHOD1, TAGLN3, HCN2, UBTD1, SERPINE2, RP11-350J20.9, MICAL2, NPTX1, PNMA1, REEP2, HOMER3,
HOXA5, TYRP1, ADAM19, MKRN2, GTF3C4, TRBV5-8, TMEM190, FKBP9, DUX4L50, COL6A3, KDELR3, NAV1, PRKCA, PRNP, SH3GL1, CCDC85B, RP11-110J1.2, RIN1, CNIH2, MYLK, CAMKK1, MXRA7, CAVIN4, G6PC3, CAVIN1

Transcription factor: GLIS1 (GLIS family zinc finger 1)
